# Cowpox virus CPXV168 protein (gene: CPXV168 CDS)

Organism: Homo sapiens
Source: Enrichr library Virus-Host PPI P-HIPSTer 2020
Set type: human proteins that interact, or are predicted to interact, with a virus or viral protein
Resource: http://phipster.org/

Genes (13):
ARHGEF4, ATM, CTNNB1, EGFR, GRAPL, GRB2, SH2D4B, SH2D6, SH2D7, SHF, SRC, STAT1, STAT3
